Organism: Gallus gallus
Source: Gene Ontology annotations
Aspect: molecular function
Evidence codes: IBA biological aspect of ancestor; IEA electronic annotation

Genes annotated directly (2):
- NPR3: enables, IBA; IEA
- NPR2: enables, IBA; IEA

GO term: natriuretic peptide receptor activity
Combining with a natriuretic peptide and transmitting the signal to initiate a change in cell activity.
Identifier: GO:0016941
Parent terms: is a peptide receptor activity
